# Tissue expression cluster 45: Liver - Metabolism & Coagulation

Organism: Homo sapiens
Source: Human Protein Atlas

Genes (288):
A1BG, A1CF, AADAT, ABCA6, ABCB11, ABCB4, ABCC2, ABHD15, ABHD2, ACAT2, ACOT12, ACOX1, ACSL1, ACSM5, ADGRA3, ADH1A, ADH1B, ADH1C, ADH4, ADH6, ADK, ADRA1A, AFM, AFP, AGMO,
AGPAT2, AHSG, AKR1C1, AKR1C2, AKR1C4, AKR1C8, AKR1D1, ALB, ALDH1A1, AMBP, AMDHD1, ANG, ANGPTL3, APOA2, APOB, APOC2, APOF, APOH, APOL6, AQP9, ARG1, ARID3C, ART4, ATP11C, BAAT,
BCHE, C3, C4BPA, C5, C6, C8B, C9, CBS, CCDC125, CD302, CDC37L1, CDO1, CEBPA, CEBPB, CEP57, CES1, CFH, CFHR1, CFHR2, CFHR3, CFHR4, CFHR5, CLEC1B, CLEC4G, CLEC4M,
CMTM6, CNIH1, COLEC10, CP, CPB2, CPEB3, CPN2, CPS1, CTH, CTPS1, CYP1A1, CYP1A2, CYP26A1, CYP27A1, CYP2A6, CYP2B6, CYP2C19, CYP2C8, CYP2C9, CYP2E1, CYP39A1, CYP3A4, CYP3A43, CYP3A7, CYP4A22,
CYP7A1, DGAT2, DMD, DMRTA1, DNAJC25, DUSP10, ENSG00000244255, ENSG00000249319, ENSG00000259171, ENSG00000273171, ENSG00000289697, ERLIN1, EVA1A, F11, F13B, F5, F9, FAM8A1, FETUB, FGGY, FMO3, FMO5, GALT, GAS2, GBP7,
GC, GCLC, GGCX, GHR, GJB1, GLS2, GLYATL3, GNE, GNPNAT1, GOLPH3, GPAM, GPLD1, GSTZ1, GYS2, HAAO, HABP2, HAO1, HLF, HMGCS1, HMGCS2, HRG, HS3ST3B1, HSD11B1, HSD17B13, HSD17B6,
IGFBP1, IL13RA1, IL1RAP, INHBC, INSIG1, INSIG2, ISOC1, ITCH, ITIH1, ITIH2, ITIH3, ITPR2, KLB, KLKB1, LEAP2, LECT2, LEPR, LIPC, LMAN1, LONP2, LONRF3, LPA, LPIN2, MAT1A, MBL2,
MIA3, MSMO1, MT1A, MTHFD1, MTHFS, MYO1B, NADK2, NAT2, NFIA, NMD3, NNMT, NRBF2, OIT3, OR2V1, OR4K17, ORMDL3, OTC, PAICS, PCSK6, PEX11A, PEX19, PGLYRP2, PGRMC1, PLG, PLIN2,
PNPLA3, PON1, PON3, PPP1R3B, PPP2R1B, PRDX6, PRG4, PROS1, PROX1, PSMA2, PTP4A1, PUS10, PUS3, PXDC1, PZP, RAB33B, RAPH1, RCL1, RDH5, RTP3, SARDH, SC5D, SDC2, SDC4, SEC14L2,
SEC24B, SELENOP, SERPINA11, SERPINA4, SERPINA6, SERPINA7, SERPINC1, SERPIND1, SHBG, SLC10A1, SLC17A2, SLC22A10, SLC22A9, SLC25A15, SLC25A16, SLC2A2, SLC30A1, SLC30A10, SLC31A1, SLC35D1, SLC38A3, SLC38A4, SLC41A2, SLCO1B1, SLCO1B3,
SMIM14, SMLR1, SORL1, SPP2, SRD5A2, ST6GAL1, STAT3, STIMATE, STYX, SULT2A1, TADA1, TANGO6, TAT, TDO2, TF, TGDS, THRSP, TIGD2, TLCD4, TLCD4-RWDD3, TMCC1, TMEM123, TMEM220, TNFRSF10D, TRPM8,
TSLP, TTPA, TTPAL, UGP2, UGT1A1, UGT1A3, UGT1A4, UGT2B15, UGT2B4, USP18, ZC3H13, ZCCHC2, ZXDB
